GO term: biotin carboxylase activity
Species: Candida tropicalis MYA-3404
Database: Gene Ontology annotations
Description: Catalysis of the reaction: ATP + biotin-carboxyl-carrier protein + CO2 = ADP + phosphate + carboxybiotin-carboxyl-carrier protein.
Identifier: GO:0004075
Parent terms: is a ligase activity, forming carbon-nitrogen bonds
Aspect: molecular function
Evidence codes: IEA electronic annotation

Genes annotated directly (3):
- ACC1 (acetyl-CoA carboxylase): enables, IEA
- DUR1,2 (bifunctional urea carboxylase/allophanate hydrolase): enables, IEA
- PYC2 (pyruvate carboxylase 2): enables, IEA
